APJ1
Saccharomyces cerevisiae, Enrichr library PPI Hub Proteins

Set type: proteins that physically interact with the named protein or belong to its complex
Resource: http://amp.pharm.mssm.edu/X2K

Genes (147):
- AAP1 (arginine/alanine aminopeptidase)
- AHA1 (Aha1p)
- APA2 (bifunctional AP-4-A phosphorylase/ADP sulfurylase)
- APE1 (metalloaminopeptidase APE1)
- ASN2 (asparagine synthase (glutamine-hydrolyzing) 2)
- ATG26 (sterol 3-beta-glucosyltransferase)
- AVO1 (Avo1p)
- BEM2 (GTPase-activating protein BEM2)
- BRE2 (Bre2p)
- CAM1 (translation elongation factor EF1B gamma)
- CBK1 (serine/threonine protein kinase CBK1)
- CCL1 (TFIIH complex kinase subunit CCL1)
- CDC19 (pyruvate kinase CDC19)
- CDC21 (thymidylate synthase)
- CDC34 (SCF E2 ubiquitin-protein ligase catalytic subunit CDC34)
- CDC73 (Cdc73p)
- CEX1 (COPI-interacting protein CEX1)
- CSR2 (Csr2p)
- CTR9 (Ctr9p)
- CYC8 (transcription regulator CYC8)
- CYR1 (adenylate cyclase)
- CYS4 (cystathionine beta-synthase CYS4)
- DBF4 (protein serine/threonine kinase activating protein DBF4)
- DCS1 (5'-(N(7)-methyl 5'-triphosphoguanosine)-(mRNA) diphosphatase)
- DIA2 (DNA-binding SCF ubiquitin ligase subunit DIA2)
- DNF3 (aminophospholipid-translocating P4-type ATPase DNF3)
- DON1 (Don1p)
- DST1 (transcription elongation factor DST1)
- EAF5 (Eaf5p)
- ECM22 (Ecm22p)
- ECM29 (Ecm29p)
- ECM5 (Ecm5p)
- ELF1 (Elf1p)
- END3 (End3p)
- ENO2 (phosphopyruvate hydratase ENO2)
- ETT1 (Ett1p)
- FAS2 (trifunctional fatty acid synthase subunit FAS2)
- FIP1 (cleavage polyadenylation factor subunit FIP1)
- GCD11 (translation initiation factor eIF2 subunit gamma)
- GCN1 (Gcn1p)
- GIN4 (protein kinase GIN4)
- GIP3 (protein phosphatase regulator GIP3)
- GLT1 (glutamate synthase (NADH))
- GPP2 (glycerol-1-phosphatase GPP2)
- GTO1 (omega-class glutathione transferase)
- GUS1 (glutamate--tRNA ligase GUS1)
- HBT1 (Hbt1p)
- HOP1 (Hop1p)
- HRB1 (mRNA-binding protein)
- HRT3 (SCF ubiquitin ligase complex subunit HRT3)
- HSC82 (Hsp90 family chaperone HSC82)
- HTT
- IDP3 (isocitrate dehydrogenase (NADP(+)) IDP3)
- ILV5 (ketol-acid reductoisomerase)
- IML1 (GTPase-activating protein IML1)
- INP54 (phosphoinositide 5-phosphatase INP54)
- IRC20 (E3 ubiquitin-protein ligase IRC20)
- ISW1 (chromatin-remodeling ATPase ISW1)
- ISW2 (DNA translocase)
- KAE1 (tRNA N6-adenosine threonylcarbamoyltransferase)
- KCC4 (serine/threonine protein kinase)
- KIN3 (serine/threonine protein kinase KIN3)
- KOG1 (ubiquitin-binding TORC1 subunit KOG1)
- LTE1 (mitotic regulator LTE1)
- LYS20 (homocitrate synthase LYS20)
- MEC1 (protein kinase MEC1)
- MMS1 (Mms1p)
- MRPL15 (mitochondrial 54S ribosomal protein mL57 MRPL15)
- MSC6 (Msc6p)
- MSH1 (mismatch repair ATPase MSH1)
- MSH6 (mismatch repair ATPase MSH6)
- MSS2 (Mss2p)
- NAB3 (Nab3p)
- NAT1 (peptide alpha-N-acetyltransferase complex A subunit NAT1)
- NIP100 (Nip100p)
- NMD2 (Nmd2p)
- OCT1 (metalloendopeptidase)
- OM45 (Om45p)
- OXP1 (5-oxoprolinase)
- PDC1 (indolepyruvate decarboxylase 1)
- PDR10 (ATP-binding cassette multidrug transporter PDR10)
- PEP3 (tethering complex subunit PEP3)
- PFK26 (6-phosphofructo-2-kinase)
- PGK1 (phosphoglycerate kinase)
- PKH3 (protein kinase PKH3)
- PLC1 (phosphatidylinositol phospholipase C)
- POP2 (CCR4-NOT core DEDD family RNase subunit POP2)
- PRP19 (E3 ubiquitin-protein ligase PRP19)
- PRP8 (U4/U6-U5 snRNP complex subunit PRP8)
- PSY2 (Psy2p)
- QRI7 (putative N(6)-L-threonylcarbamoyladenine synthase)
- RFC3 (replication factor C subunit 3)
- RIF2 (Rif2p)
- RPA34 (DNA-directed RNA polymerase I subunit RPA34)
- RPB9 (DNA-directed RNA polymerase II core subunit RPB9)
- RPH1 (Rph1p)
- RPN1 (proteasome regulatory particle base subunit RPN1)
- RPN7 (proteasome regulatory particle lid subunit RPN7)
- RPP1 (RNA-binding RNA processing protein RPP1)
- RPT5 (proteasome regulatory particle base subunit RPT5)
- RRI1 (COP9 signalosome catalytic subunit RRI1)
- RSC4 (Rsc4p)
- RSC58 (Rsc58p)
- RTN2 (Rtn2p)
- SAP155 (Sap155p)
- SAY1 (steryl deacetylase)
- SCJ1 (Scj1p)
- SEC7 (Arf family guanine nucleotide exchange factor SEC7)
- SEN1 (DNA/RNA helicase SEN1)
- SFI1 (Sfi1p)
- SGT1 (co-chaperone SGT1)
- SGT2 (Sgt2p)
- SGV1 (cyclin-dependent serine/threonine protein kinase SGV1)
- SHP1 (protein phosphatase regulator SHP1)
- SIL1 (Sil1p)
- SIW14 (putative tyrosine protein phosphatase SIW14)
- SLH1 (RNA helicase)
- SPO14 (phospholipase D)
- SPT16 (chromatin-remodeling protein SPT16)
- SSB1 (Hsp70 family ATPase SSB1)
- SSE1 (adenyl-nucleotide exchange factor SSE1)
- SSK22 (mitogen-activated protein kinase kinase kinase SSK22)
- STH1 (RSC chromatin remodeling complex ATPase subunit STH1)
- SUI2 (translation initiation factor eIF2 subunit alpha)
- TAZ1 (lysophosphatidylcholine acyltransferase)
- TCB3 (Tcb3p)
- TDH1 (glyceraldehyde-3-phosphate dehydrogenase (phosphorylating) TDH1)
- TDH3 (glyceraldehyde-3-phosphate dehydrogenase (phosphorylating) TDH3)
- TEF1 (translation elongation factor EF-1 alpha)
- TFC1 (transcription factor TFIIIC subunit TFC1)
- TIF3 (Tif3p)
- TOP1 (DNA topoisomerase 1)
- TOP2 (DNA topoisomerase 2)
- TOR1 (phosphatidylinositol kinase-related protein kinase TOR1)
- TRL1 (tRNA ligase)
- TRS65 (Trs65p)
- UBP13 (ubiquitin-specific protease UBP13)
- URA2 (bifunctional carbamoylphosphate synthetase/aspartate transcarbamylase)
- USO1 (Uso1p)
- UTP9 (Utp9p)
- VID27 (Vid27p)
- XRN1 (chromatin-binding exonuclease XRN1)
- XRS2 (Xrs2p)
- YEF3 (translation elongation factor EF-3)
- YOR1 (ATP-binding cassette transporter YOR1)
- ZRT1 (high-affinity Zn(2+) transporter ZRT1)
- ZWF1 (glucose-6-phosphate dehydrogenase)
